Compound: CHEMBL19476
Species: Homo sapiens
Database: DSigDB
Evidence: PubChem bioassay activity

Targets (2):
- THPO (thrombopoietin): Potency 12.5893 uM
- CYP3A4 (cytochrome P450 family 3 subfamily A member 4): Potency 3.9811 uM
